FLUTROLINE
Homo sapiens, Probes & Drugs

Targets (5):
- DRD1 (dopamine receptor D1): biochemical pActivity 7.85
- DRD2 (dopamine receptor D2): biochemical pActivity 7.85
- DRD3 (dopamine receptor D3): biochemical pActivity 7.85
- DRD4 (dopamine receptor D4): biochemical pActivity 7.85
- DRD5 (dopamine receptor D5): biochemical pActivity 7.85
